Phenotype: impaired luteinization
Species: Mus musculus
Database: Mouse Genome Informatics, Mammalian Phenotype annotations of single-gene genotypes
Description: atypical transformation of the mature ovarian follicle and its theca interna into a corpus luteum after ovulation
Identifier: MP:0003356
Synonyms: impaired luteinisation
Parent terms: is a abnormal ovulation cycle

Genes whose perturbation gives this phenotype (11):
- Cdk4 (cyclin dependent kinase 4): Cdk4<tm1Kiyo>/Cdk4<tm1Kiyo> PMID:10490638
- Cebpb (CCAAT/enhancer binding protein beta): Cebpb<tm1Pfj>/Cebpb<tm1Pfj> PMID:9303532
- Csf2 (colony stimulating factor 2 (granulocyte-macrophage)): Csf2<tm1Ard>/Csf2<tm1Ard> PMID:10684813
- Cyp19a1 (cytochrome P450, family 19, subfamily a, polypeptide 1): Cyp19a1<tm1Toda>/Cyp19a1<tm1Toda> PMID:11431142
- Fads2 (fatty acid desaturase 2): Fads2<tm1Mtna>/Fads2<tm1Mtna> PMID:19351970
- Fzd4 (frizzled class receptor 4): Fzd4<tm1Nat>/Fzd4<tm1Nat> PMID:16093361
- Ghr (growth hormone receptor): Ghr<tm1Jjk>/Ghr<tm1Jjk> PMID:12297526
- Gja1 (gap junction protein, alpha 1): Gja1<tm4Kwi>/Gja1<tm4Kwi> PMID:15282340
- Pgr (progesterone receptor): Pgr<tm1Bwo>/Pgr<tm1Bwo> PMID:7557380
- Tshr (thyroid stimulating hormone receptor): Tshr<hyt>/Tshr<hyt> PMID:11690529
- Ube3a (ubiquitin protein ligase E3A): Ube3a<tm1Alb>/Ube3a<tm1Alb> PMID:11756548
